Organism: Homo sapiens
Source: Gene Ontology annotations
Aspect: biological process
Evidence codes: IBA biological aspect of ancestor; TAS traceable author statement

Genes annotated directly (2):
- CENPH (centromere protein H): involved in, TAS PMID:11092768
- NUF2: involved in, IBA

Further genes annotated to more specific terms (28):
- CENPA (centromere protein A)
- CENPC (centromere protein C)
- KNTC1
- POGZ (pogo transposable element derived with ZNF domain)
- MIS18A
- CENPP (centromere protein P)
- H3Y2 (H3.Y histone 2)
- MIS12
- H3-5 (H3.5 histone)
- ITGB3BP (integrin subunit beta 3 binding protein)
- H3-3A (H3.3 histone A)
- H3-7 (H3.7 histone (putative))
- MIS18BP1 (MIS18 binding protein 1)
- CENPO (centromere protein O)
- DLGAP5 (DLG associated protein 5)
- CENPF (centromere protein F)
- HJURP (Holliday junction recognition protein)
- NASP (nuclear autoantigenic sperm protein)
- SUGT1
- CENPT (centromere protein T)
- CENPI (centromere protein I)
- OIP5 (Opa interacting protein 5)
- CENPK (centromere protein K)
- CENPX (centromere protein X)
- H3Y1 (H3.Y histone 1)
- CENPN (centromere protein N)
- CENPE (centromere protein E)
- CENPW (centromere protein W)

GO term: kinetochore organization
A process that is carried out at the cellular level which results in the assembly, arrangement of constituent parts, or disassembly of the kinetochore, a multisubunit complex that is located at the centromeric region of DNA and provides an attachment point for the spindle microtubules.
Identifier: GO:0051383
Synonyms: kinetochore organisation
Parent terms: is a chromosome organization
Child terms with annotated genes: kinetochore assembly (29)
